delayed somite formation
Mus musculus, Mouse Genome Informatics, Mammalian Phenotype annotations of single-gene genotypes

late onset of the induction and/or differentiation of the somites

Identifier: MP:0003794
Parent terms: is a abnormal somite development

Genes whose perturbation gives this phenotype (16):
- Bcas3 (BCAS3 microtubule associated cell migration factor): Bcas3<tm1.1Msin>/Bcas3<tm1.1Msin> PMID:29618843
- Cyfip1 (cytoplasmic FMR1 interacting protein 1): Cyfip1<l7Rl1-3R>/Cyfip1<l7Rl1-3R>; Cyfip1<l7Rl1-2R>/Cyfip1<l7Rl1-2R>; Cyfip1<Gt(XG769)Byg>/Cyfip1<Gt(XG769)Byg>
- Dll3 (delta like canonical Notch ligand 3): Dll3<pu>/Dll3<pu>; Dll3<tm1Rbe>/Dll3<tm1Rbe> PMID:11923214
- Foxf1 (forkhead box F1): Foxf1<tm1Pca>/Foxf1<tm1Pca> PMID:11124112
- Hacd2 (3-hydroxyacyl-CoA dehydratase 2): Hacd2<tm1b(EUCOMM)Hmgu>/Hacd2<tm1b(EUCOMM)Hmgu> PMID:36693621
- Itgb1 (integrin beta 1 (fibronectin receptor beta)): Itgb1<tm1Ehi>/Itgb1<tm1Ehi> PMID:11980921
- Kdm6a (lysine (K)-specific demethylase 6A): Kdm6a<tm1b(EUCOMM)Jae>/Kdm6a<tm1b(EUCOMM)Jae> PMID:22826230
- Lmo2 (LIM domain only 2): Lmo2<tm1Thr>/Lmo2<tm1Thr> PMID:8033210
- Mesp2 (mesoderm posterior 2): Mesp2<tm1Ysa>/Mesp2<tm1Ysa> PMID:9242490
- Myf5 (myogenic factor 5): Myf5<tm1Pas>/Myf5<tm1Pas> PMID:19531352
- Notch1 (notch 1): Notch1<tm1Con>/Notch1<tm1Con> PMID:7789282
- Pagr1a (PAXIP1 associated glutamate rich protein 1A): Pagr1a<tm1Kaig>/Pagr1a<tm1Kaig> PMID:24633704
- Sumo2 (small ubiquitin-like modifier 2): Sumo2<tm1Weiy>/Sumo2<tm1Weiy> PMID:24891386
- Tacc3 (transforming, acidic coiled-coil containing protein 3): Tacc3<tm1Tno>/Tacc3<tm1Tno> PMID:17359303
- Tmed2 (transmembrane p24 trafficking protein 2): Tmed2<99J>/Tmed2<99J> PMID:20178780
- Tmem70 (transmembrane protein 70): Tmem70<tm1a(KOMP)Wtsi>/Tmem70<tm1a(KOMP)Wtsi> PMID:28173120
